SOX21 (Homo sapiens): relations recorded in MSigDB transcription factor motif sets

SOX21 has its expression controlled by DBP; FOXO4; LEF1; MAZ; SMAD1; XBP1.